regulation of DNA damage checkpoint
Homo sapiens, Harmonizome dataset GO Biological Process Annotations 2023

Any process that modulates the frequency, rate or extent of a DNA damage checkpoint. (Gene Ontology, GO_2000001)

Link: http://amigo.geneontology.org/amigo/term/GO_2000001
Set type: biological process
Association: gene-biological process associations from curated gene annotations
Measurement: association by literature curation

Genes (19):
CRY1, DEPDC1B, TTI1, RFWD3, CCAR2, ETAA1, RAD51, BRCA1, TELO2, FEM1B, TTI2, DDX39B, THOC5, RPA2, BARD1, WDR76, BABAM2, BRCA2, THOC1
